Organism: Homo sapiens
Source: Enrichr library Orphanet Augmented 2021
Set type: genes associated with a disease
Resource: http://www.orphadata.org/

Genes (100):
- C11orf52 (chromosome 11 open reading frame 52)
- LRP5 (LDL receptor related protein 5)
- MMP15 (matrix metallopeptidase 15)
- CHMP4C (charged multivesicular body protein 4C)
- CTNND1 (catenin delta 1)
- DDR1 (discoidin domain receptor tyrosine kinase 1)
- PCDH1 (protocadherin 1)
- BAIAP2L1 (BAR/IMD domain containing adaptor protein 2 like 1)
- KRT18 (keratin 18)
- PRSS22 (serine protease 22)
- CLDN7 (claudin 7)
- LAMA5 (laminin subunit alpha 5)
- S100A16 (S100 calcium binding protein A16)
- VWA1 (von Willebrand factor A domain containing 1)
- SACK1B (scaffolding CK1 anchoring protein B)
- JUP (junction plakoglobin)
- C1orf116 (chromosome 1 open reading frame 116)
- OVOL1 (ovo like transcriptional repressor 1)
- EPB41L4B (erythrocyte membrane protein band 4.1 like 4B)
- SLC44A3 (solute carrier family 44 member 3)
- SDC1 (syndecan 1)
- ESRP2 (epithelial splicing regulatory protein 2)
- PTPRF (protein tyrosine phosphatase receptor type F)
- MYO5B (myosin VB)
- TRIM29 (tripartite motif containing 29)
- CLDN4 (claudin 4)
- SERINC2 (serine incorporator 2)
- EFNA1 (ephrin A1)
- CAMSAP3 (calmodulin regulated spectrin associated protein family member 3)
- GRB7 (growth factor receptor bound protein 7)
- EPHA2 (EPH receptor A2)
- LAMA3 (laminin subunit alpha 3)
- PTPRU (protein tyrosine phosphatase receptor type U)
- MAL2 (mal, T cell differentiation protein 2)
- DAB2IP (DAB2 interacting protein)
- SACK1H (scaffolding CK1 anchoring protein H)
- ITGB4 (integrin subunit beta 4)
- CLDN1 (claudin 1)
- SCNN1A (sodium channel epithelial 1 subunit alpha)
- NHSL3 (NHS like 3)
- PRR15 (proline rich 15)
- CDH1 (cadherin 1)
- LRIG3 (leucine rich repeats and immunoglobulin like domains 3)
- RHBDF1 (rhomboid 5 homolog 1)
- SHROOM3 (shroom family member 3)
- GJB3 (gap junction protein beta 3)
- NECTIN2 (nectin cell adhesion molecule 2)
- BCAM (basal cell adhesion molecule (Lutheran blood group))
- ADGRG6 (adhesion G protein-coupled receptor G6)
- PRSS8 (serine protease 8)
- CDS1 (CDP-diacylglycerol synthase 1)
- SH3BP4 (SH3 domain binding protein 4)
- ESRP1 (epithelial splicing regulatory protein 1)
- RHOD (ras homolog family member D)
- YAP1 (Yes1 associated transcriptional regulator)
- EPS8L2 (EPS8 signaling adaptor L2)
- S100A14 (S100 calcium binding protein A14)
- RIPK4 (receptor interacting serine/threonine kinase 4)
- TMEM125 (transmembrane protein 125)
- SP6 (Sp6 transcription factor)
- TEAD3 (TEA domain transcription factor 3)
- PKP2 (plakophilin 2)
- AP1M2 (adaptor related protein complex 1 subunit mu 2)
- PERP (p53 apoptosis effector related to PMP22)
- KRT8 (keratin 8)
- CNOT12 (CCR4-NOT transcription complex subunit 12)
- TJP1 (tight junction protein 1)
- GPRC5C (G protein-coupled receptor class C group 5 member C)
- ERBB2 (erb-b2 receptor tyrosine kinase 2)
- SOWAHB (sosondowah ankyrin repeat domain family member B)
- TOM1L1 (target of myb1 like 1 membrane trafficking protein)
- EPCAM (epithelial cell adhesion molecule)
- CLDN3 (claudin 3)
- IRF6 (interferon regulatory factor 6)
- TMEM54 (transmembrane protein 54)
- ELF3 (E74 like ETS transcription factor 3)
- MST1R (macrophage stimulating 1 receptor)
- GRHL3 (grainyhead like transcription factor 3)
- DSP (desmoplakin)
- DSG2 (desmoglein 2)
- KRT19 (keratin 19)
- LAMB2 (laminin subunit beta 2)
- ASS1 (argininosuccinate synthase 1)
- CBLC (Cbl proto-oncogene C)
- ARHGEF16 (Rho guanine nucleotide exchange factor 16)
- PKP3 (plakophilin 3)
- SFN (stratifin)
- EPN3 (epsin 3)
- PLXNB1 (plexin B1)
- PPL (periplakin)
- EPPK1 (epiplakin 1)
- LAD1 (ladinin 1)
- FOXA1 (forkhead box A1)
- SEMA3F (semaphorin 3F)
- FLNB (filamin B)
- CARD10 (caspase recruitment domain family member 10)
- RBBP8NL (RBBP8 N-terminal like)
- PPIC (peptidylprolyl isomerase C)
- RAB25 (RAB25, member RAS oncogene family)
- OVOL2 (ovo like zinc finger 2)

Gene set: Lethal acantholytic erosive disorder ORPHA:158687
